Organism: Mus musculus
Source: Enrichr library miRTarBase 2017
Set type: experimentally supported targets of a microRNA
Resource: http://mirtarbase.mbc.nctu.edu.tw/

Genes (87):
F2r H2az2 Mau2 Mlh3 Ercc4 Pkd2 Camk4 Cxcl11 Pik3c2a Fbxl3 Grm1 Ybey Tprkb Kcnk6 Cd300a Kcnn1 Mrpl19 Npy1r ZNF442 Slc6a2 Chic1 Nfic Emc8 Tmem38b Usp45
Btrc Acat1 Hyal1 Pwwp2a Gabpb1 Slc25a39 Cycs Cds2 Unc5b Sorcs3 Rprd1a Bicd2 Btc Gpr12 Rabif Glyctk Cdc14b Ing5 Mc1r Grap Mpv17 Pla2g2d Tmlhe Tet1 Adarb1
Ankrd37 Depdc5 Zfyve27 Ssr1 Heatr6 Chek2 Angel2 Pbxip1 Magt1 Elf1 Mpp7 Dixdc1 Tmem245 Chrnb4 Cntn2 Abl2 Nav1 Col4a5 Rhag Ifngr2 Stxbp4 Ogdh Tns4 Arhgap23 C8ORF34
Nol10 Dkc1 Mob4 Map3k12 Kif5b Gad2 Rab27b Eif4g2 Ca5b Sdad1 Asxl2 Zfp488

Gene list: mmu-miR-5127
